Gene set: PMC9528698-NIHMS1835045-supplement-Supp Table 27 8.Xlsx-Control TTN-Gene TTN
Species: Homo sapiens
Database: Enrichr library Rummagene kinases
Study: PMC9528698
Set type: gene sets mined from supplementary tables of open-access papers
Resource: https://rummagene.com/

Genes (641):
A4GALT, ABCB9, ABT1, ACADVL, ACP2, ACTB, ACTG1, ADA, ADAMTS2, ADAMTS4, ADAMTS5, ADAMTS9, ADCY4, ADCYAP1R1, ADH1A, ADH1B, ADH1C, ADRB1, ADRM1, AGBL1, AGPAT2, AGT, AKR1A1, ALG3, ALKBH2,
ALPK2, AMPD1, ANAPC1, ANGPT2, ANGPTL4, ANKRD37, AP1B1, AP2S1, APEX1, APOD, APOE, APRT, AQP7, AQP7B, AQP7P3, ARAF, ARF5, ARF6, ARFRP1, ARHGAP29, ARHGDIA, ARID3A, ARID5A, ARL16, ARPC1B,
ARPC5L, ARSB, ATAD3A, ATAD3B, ATAD3C, ATP1B1, ATP1B3, ATP2C2, ATP5F1D, ATP5ME, ATP5MK, ATP6V0B, ATP6V1F, ATP6V1G1, AUP1, B2M, B3GAT2, BANK1, BCAM, BCAP31, BCL3, BGN, BHLHE40, BICDL1, BIN3,
BOLA3, BPGM, BSG, BTBD19, C1R, C1S, C3, C7, CALHM2, CALN1, CAV1, CAVIN2, CAVIN3, CBX6, CCDC127, CCDC85B, CCL2, CCND1, CCR10, CD151, CD248, CD44, CD63, CD9, CDC42EP1,
CDH13, CDH20, CDK2AP2, CEBPB, CENPT, CFAP410, CFD, CFL1, CHPF2, CHRD, CHST9, CHSY1, CIAO1, CISD3, CLIC1, CLNK, CLSTN3, CMTM8, CNTNAP5, COASY, COL15A1, COL1A1, COL6A2, COXFA4L2, CREB3,
CRIP2, CRISPLD2, CSF1, CSF1R, CST3, CUTA, CXCR4, CYC1, CYGB, DDAH2, DDIT3, DDIT4, DDX39A, DISC1, DOCK3, DPAGT1, DPF1, DPM2, DPP6, DRAP1, DRC2, DTX3, DUS2, DUSP1, ECE1,
ECM1, EDA, EEF1A1, EEF1A1P5, EFCAB5, EHD2, EIF4A1, EIF5A, EIF5AL1, EMC6, EMD, EMILIN1, EML3, EMP3, ENO1, ENO2, ENPEP, ENTPD2, EPHA2, ESAM, FAM20A, FAM43A, FAM50A, FBLIM1, FBXW5,
FERMT3, FHOD1, FJX1, FKBP10, FLT3, FTL, FXYD5, FYRD1, G0S2, GABBR2, GADD45B, GCLM, GGT5, GLA, GNG11, GPAA1, GPAT2, GPER1, GPR20, GPX3, GRIK1, GRINA, GSS, GSTK1, GSTP1,
GTF3C4, H1-0, H2AC4, H2AC8, H2AZ1, H3-3A, H3-5, HACL2, HAPLN3, HCFC1R1, HES1, HIC1, HINT2, HMBS, HNRNPA0, HOOK2, HOXB2, HSD17B10, HSPA1B, HSPB1, IDH3G, IER5L, IFI27, IFI27L1, IFI27L2,
IFIT3, IFITM2, IFITM3, IFRD2, IGFBP5, IGFBP6, IKBIP, IKBKG, ILF2, IMP4, INSRR, IRF1, IRF2BPL, ISG15, ISOC2, ISYNA1, ITPKB, ITPRID1, JTB, JUNB, KANK3, KAZN, KCNC4, KCNJ6, KCNJ8,
KCNQ1, KCNV2, KIFC3, KLHDC8B, KNG1, L3HYPDH, LAMTOR5, LAPTM4A, LARP6, LDHA, LGALS1, LGALS2, LINGO2, LMNA, LRCH4, LRP4, LRRC32, LRRC8B, LRRC9, LSAMP, LSM1, LYSMD2, MAGED2, MAP1A, MAP3K19,
MAP3K8, MAPT, MARCKS, MATCAP1, MCAM, MCC, MCFD2, MCM4, MEF2C, MEST, MFGE8, MGAT3, MGLL, MGP, MGST1, MICALL2, MICOS10-NBL1, MID1IP1, MIDN, MIEN1, MKRN3, MOB4, MOV10, MPG, MRPL14,
MRPL28, MRPL32, MRPS21, MRPS34, MRTO4, MSC, MT-ND2, MT1X, MT2A, MTCH1, MTHFD1L, MTX3, MUS81, MXRA8, MYBBP1A, MYDGF, MYH13, MYH6, MYL6, MYL9, MYO10, NAB2, NALF1, NAT9, NAV1,
NBL1, NELFE, NEURL1, NGF, NHERF2, NHP2, NHSL2, NID2, NOP16, NOTCH3, NRARP, NRG3, NRSN2, NT5DC2, NTM, NUPR1, NUTF2, OAF, OAZ2, OLFM2, OSBPL10, OSMR, OTUB1, OXA1L, P3H4,
P4HB, PACSIN3, PAM16, PCBP1, PCDH11X, PCDH11Y, PCGF2, PCIF1, PCOLCE, PDE10A, PDGFRB, PDLIM7, PEX16, PFDN5, PFDN6, PFN1, PGF, PHKG2, PIK3C2G, PIP4K2C, PIP4P1, PITPNC1, PKM, PLA2G2A, PLAC9,
PLCB3, PLEKHA4, PLEKHA7, PLEKHG3, PLIN2, PLK3, PLP2, PLTP, PMM1, PNKP, PNRC1, POLD2, POLR2K, POLR2M, PPIB, PPM1L, PPP1CA, PPP1R14A, PPP1R18, PPP2R5B, PPP4C, PRDX1, PRELID1, PRMT9, PROS1,
PSMA7, PSMC4, PSMC5, PSME1, PTGES2, PTGIR, PTMA, PTMS, PTP4A3, PTPA, PTPRE, PTPRJ, PTPRO, PYURF, QPCTL, RAB13, RAB26, RAB3D, RAB6B, RABAC1, RACK1, RAD23A, RAI14, RAN, RAPGEFL1,
RARA, RASD2, RASSF1, RBFOX1, RBM42, RCC1, RETSAT, REV3L, RGS3, RHBDD2, RHOC, RHOG, RHOT2, RIC8A, RNASE1, RNF122, RNF24, RNF5, RPL10A, RPL11, RPL12, RPL13, RPL13A, RPL15, RPL18,
RPL21, RPL22L1, RPL23, RPL23A, RPL27, RPL27A, RPL28, RPL3, RPL34, RPL37A, RPL37AP8, RPL38, RPL7, RPL7A, RPLP0, RPLP0P6, RPLP1, RPLP2, RPS11, RPS12, RPS13, RPS14, RPS15, RPS15A, RPS18,
RPS19, RPS19BP1, RPS2, RPS20, RPS23, RPS25, RPS27, RPS27A, RPS28, RPS29, RPS5, RPS6, RPS6KL1, RPS8, RPS9, RPSA, RPSA2, RUVBL2, S100A10, S100A11, S100A4, S100A6, SCAMP3, SDC2, SEC24D,
SELENOK, SELENOM, SEMA4C, SEPTIN6, SERF2, SERPINF1, SERPING1, SERPINH1, SERTAD3, SGMS2, SH2D3C, SH3BGRL3, SH3GL2, SHC4, SHFL, SHISA5, SHMT2, SKIC2, SLC12A7, SLC22A3, SLC24A2, SLC25A39, SLC25A5, SLC2A14, SLC2A3,
SLC2A4, SLC2A6, SLC35B1, SLC36A4, SLC39A1, SLC39A7, SLC3A2, SLC47A1, SLC47A2, SLC4A3, SLC52A1, SLC52A2, SLC60A1, SLC7A5, SLIT3, SMG6, SMIM10L1, SMYD1, SNCG, SNRPD2, SNTG1, SOCS3, SOCS5, SORCS1, SPDYE4,
SPON2, SPTB, SREBF1, SRPX2, SSNA1, SSR4, SSTR2, ST3GAL5, ST8SIA1, STARD8, STPG2, STX4, SUMO3, SYDE1, SYNGAP1, SYNPO2, SYPL2, TAGLN2, TBC1D22B, TBX2, TBX3, TBXAS1, TCEAL1, TCEAL8, TCEAL9,
TEX14, TF, TGFB1I1, TGFBI, THBS1, THBS4, TIMM13, TIMP1, TINAGL1, TINF2, TM4SF1, TMA7, TMA7B, TMED9, TMEM106A, TMEM147, TMEM165, TMEM258, TMEM38A, TMSB10, TNFAIP8, TNFRSF19, TNFRSF1A, TNFRSF1B, TOB1,
TOMM40, TP53I11, TPGS1, TPI1, TPM2, TPPP3, TPRG1, TRABD, TRMT112, TRPC3, TSPAN15, TSSC4, TTC7A, TTYH1, TUBA1B, TUBB, TUBB4B, TUSC2, TXNRD1, UBASH3B, UBL5, UBXN1, UQCC3, UROD, USP2,
USP39, VASN, VASP, VMA12, VSIG2, VSIR, WDR45, WDR46, WDR54, WDR77, ZFAND2B, ZNF22, ZNF385A, ZNF423, ZNF521, ZNF697
